# Ubiquitin Mediated Degradation of Phosphorylated Cdc25A

Organism: Homo sapiens
Source: miEAA, miRPathDB Reactome mature

microRNAs (16):
hsa-miR-130a-3p, hsa-miR-130b-3p, hsa-miR-186-5p, hsa-miR-301a-3p, hsa-miR-301b-3p, hsa-miR-324-5p, hsa-miR-331-3p, hsa-miR-3666, hsa-miR-4295, hsa-miR-454-3p, hsa-miR-488-3p, hsa-miR-615-3p, hsa-miR-651-3p, hsa-miR-653-5p, hsa-miR-668-5p, hsa-miR-92a-3p
